Organism: Homo sapiens
Source: miEAA, miRTarBase mature

microRNAs (37):
hsa-miR-618 hsa-miR-6512-5p hsa-miR-193b-3p hsa-miR-4789-3p hsa-miR-651-3p hsa-miR-8485 hsa-miR-1-3p hsa-miR-181a-5p hsa-miR-526b-5p hsa-miR-3171 hsa-miR-766-3p hsa-miR-4482-3p hsa-miR-5582-3p hsa-miR-508-5p hsa-miR-4262 hsa-miR-493-5p hsa-miR-181d-5p hsa-miR-155-5p hsa-miR-466 hsa-miR-4267 hsa-miR-4764-3p hsa-miR-548e-3p hsa-miR-218-5p hsa-miR-6830-5p hsa-miR-548ar-3p
hsa-miR-561-5p hsa-miR-410-3p hsa-miR-21-5p hsa-miR-4643 hsa-miR-4789-5p hsa-miR-548f-3p hsa-miR-548az-3p hsa-miR-181b-5p hsa-miR-138-2-3p hsa-miR-4635 hsa-miR-181c-5p hsa-miR-548a-3p

microRNA set: RSF1
